Relations of Homo sapiens RALGAPA2 in curated interaction databases, through Pathway Commons

RALGAPA2 interacts with ANPEP (BioGRID) [PMID 34709727]; AURKB (BioGRID) [PMID 31586073]; BMI1 (IntAct) [PMID 34316702]; CIT (BioGRID) [PMID 31586073]; DDI1 (IntAct/BioGRID) [PMID 32296183]; DLG3 (BioGRID) [PMID 33961781]; DPH7 (IntAct/BioGRID) [PMID 28514442, 33961781]; ECT2 (BioGRID) [PMID 31586073]; ESR2 (BioGRID) [PMID 29509190]; GFOD1 (IntAct/BioGRID) [PMID 26186194, 28514442, 33961781]; HRAS (BioGRID) [PMID 30639242]; IFITM3 (BioGRID) [PMID 34709727]; KIF14 (BioGRID) [PMID 31586073]; KIF20A (BioGRID) [PMID 31586073]; KIF23 (BioGRID) [PMID 31586073]; KRAS (BioGRID) [PMID 30639242]; LAMP1 (IntAct/BioGRID) [PMID 29568061, 34079125]; LAMP2 (BioGRID) [PMID 34079125]; LAMP3 (BioGRID) [PMID 34079125]; MTMR7 (IntAct/BioGRID) [PMID 28514442, 33961781]; NKIRAS2 (IntAct/BioGRID) [PMID 28514442, 33961781]; PRKN (BioGRID) [PMID 35256949]; RAB11A (BioGRID) [PMID 34079125]; RALGAPB (IntAct) [PMID 24814574]; RHOB (BioGRID) [PMID 34079125].
RALGAPA2 interacts with RHOG (BioGRID) [PMID 31871319]; RHOJ (BioGRID) [PMID 31871319]; RHOQ (BioGRID) [PMID 31871319]; SP100 (BioGRID) [PMID 31753913]; SPRTN (IntAct/BioGRID) [PMID 26496610]; TOP3B (BioGRID) [PMID 35748872]; VIRMA (BioGRID) [PMID 29507755].